# Cronkhite-Canada syndrome

Organism: Homo sapiens
Source: Rat Genome Database disease ontology annotations
Evidence codes: EXP inferred from experiment; IAGP association of genotype and phenotype

A stomach disease characterized by gastrointestinal hamartomatous polyposis, alopecia, onychodystrophy, skin hyperpigmentation, and diarrhea.

Genes annotated directly (5):
- BMPR1A (bone morphogenetic protein receptor type 1A): IAGP from ClinVar PMID:22703879
- EP300 (EP300 lysine acetyltransferase): IAGP from ClinVar PMID:25741868
- GLI3 (GLI family zinc finger 3): IAGP from ClinVar
- POC1A (POC1 centriolar protein A): IAGP from ClinVar PMID:25741868
- STK11 (serine/threonine kinase 11): EXP from CTD PMID:18311138; IAGP from ClinVar PMID:25741868

Further genes annotated to more specific terms (41):
AXIN2 POLD1 LRG1 BRCA2 EGFR GLUD1 PTGS2 RABL3 CD44 CTNNB1 IHH APC MUTYH MSH3 NTHL1 ENG ITIH4 BRCA1 ATM VDR CYP26A1 SMAD4 RNF43 MIR155 PLCG1
MCC LOC130004245 LOC130004258 ABCB1 POLE CSF1R F5 CTNNA1 SOD2 GREM1 FMO3 SLC12A1 DEFA5 AKT1 HDAC2 ANK3

Identifier: DOID:6225
Synonyms: gastric Cronkhite Canada polyposis; Gastrointestinal Polyposis; Intestinal Polyposis; polyposis, skin pigmentation, alopecia, and fingernail changes
Parent terms: is a intestinal disease; is a stomach disease
Child terms with annotated genes: familial adenomatous polyposis (35); juvenile polyposis syndrome (8); Peutz-Jeghers syndrome (2); Serrated Polyposis (2)
